Organism: Homo sapiens
Source: GenCC gene-disease validity submissions

Genes (1):
- SLC25A11 (solute carrier family 25 member 11): limited (autosomal dominant, Ambry Genetics); limited (unknown, Labcorp Genetics (formerly Invitae)) PMID:29431636

Disease: pheochromocytoma/paraganglioma syndrome 6
Identifier: MONDO:0032767
